# S100A16

Organism: Homo sapiens
Source: Harmonizome dataset Pathway Commons Protein-Protein Interactions
Set type: interacting protein
Association: protein-protein associations from low-throughput or high-throughput protein-protein interaction data
Measurement: association by data aggregation

S100 calcium binding protein A16.  (NCBI Entrez Gene Database, 140576)

Genes (523):
ATP2A3, TAGLN2, ACOX1, HACD3, KRT76, SERPINB13, FLNA, CYP4Z2P, KRT2, RPLP2, TOP1, U2SURP, CIRBP, ALDH9A1, GABARAPL1, RAB1A, NCOA7, XRCC6, MATR3, EEF1G, RPL11, PKP2, TAF15, PRMT1, PRDX3,
MDH2, TNRC6B, RPS24, HSPA6, ATG4B, KRT10, HNRNPF, PFN1, HSPA4, ENO1, RBM39, CCT2, CBR3, SRSF5, GNB4, RPS19, DHX15, SERBP1, IGHM, PRRC2C, WDR11, SPTAN1, KRT24, RPS17, KRT5,
ACTN1, DDX21, HSP90AA2P, TIA1, DDX17, CSTB, RBBP6, H1-10, VAMP2, DLD, ACADM, YWHAQ, FUS, PKM, WDR45B, SSB, IGF2BP3, RDX, NIPSNAP1, HNRNPM, TRA2A, CUL3, VDAC2, YTHDC2, HNRNPA3,
NUP88, SNRPE, NPM1, F7, DNAJB6, RPS4X, CTSD, PLOD1, DDX5, ENO2, PRPF38B, AHNAK, ALDH3A2, PSMA6, DSG1, RPL5, YWHAE, SNRPB, PKDREJ, SPTBN1, EEF1A1, DLAT, NUDT1, LRPPRC, RAB15,
SEC24A, SUCLA2, RPL27, SUPT16H, DOK1, CLTC, TMEM9, VTN, SPTBN4, GNB1, SNRNP70, ANK2, TOR1AIP1, PSMB1, SYNCRIP, GRB2, EEF1A2, EIF5A, EIF5A2, TUBB4B, GNB2, SEC61A1, LGMN, RPLP1, SERPINB3,
RPL24, RPLP0, CDK4, SNRPD1, KRT3, GART, GNB3, ATP5MG, VAPA, H2AC4, PFN2, RCN2, PTBP1, ATAD3A, SNRPG, COXFA4, YAE1, TF, HSPA1B, PKP1, ILF3, NUP214, QPCT, NUCLEOLIN, LDHA,
ELAVL1, PSMC3, CARM1, HADHA, RPS8, DNAJB2, BUB3, RPTN, ARF1, HSP90AB1, AGO2, U2AF2, SLC3A2, PSMB5, WBP2, NBR1, EEF2, NACA, DHX9, DDOST, LGALS7B, HPRT1, TFRC, KRT1, RPS10,
NAP1L1, LGALS3BP, KBTBD6, H2BC21, KRT16, SLC25A3, PDIA6, TIMM21, VIM, CAPZB, UCHL5, DCD, RPS23, PLOD3, CDC37, CCT4, ANXA4, RTN4, C18orf32, ATP5PO, TMEM33, MYH9, SEC23A, GFAP, H1-2,
RPS2, DNAJB1, ALB, HSPA7, DDX3X, ERBB2, HSP90B1, PRDX4, RTCB, TST, H2BC13, RPL10L, HNRNPR, AGO1, SF3B3, SLC25A1, RSL1D1, ATP1A1, APP, RPL7A, CCT3, DAZAP1, ILF2, EXOSC9, TEX10,
LETM2, KEAP1, C1QBP, SNRNP200, SUCLG1, MPST, JUP, RPL14, TMED10, SDHB, EGFR, KRT75, TCP1, CANX, PHGDH, HSD17B4, SNRPD2, IGHG2, POLR2A, RBM14, IDH3A, SDHA, H4C6, HSPD1, STMN1,
FLNB, SSR4, RBMXL2, PABPC1, RBBP4, KRT6B, SERPINB4, TUBB, PABPC4, SFN, CAT, RPS6, EIF4A1, NEDD4, CYP2C8, MIF, CALR, PCBP1, UBASH3B, ACTA2, IPO5, ANXA7, IMPDH2, SRSF7, FTSJ3,
TFG, GABARAP, TGM1, S100A14, SQSTM1, RPS9, RPL31, HSPE1, PDIA3, HSPA9, TUBA1C, KARS1, SSR1, PRMT5, DSP, ANXA2, PRDX2, GTF2I, MYBBP1A, PWP1, KRT82, TMEM177, ANXA1, PPP2CB, PCBD1,
KRT4, RPN1, FNIP1, GPC6, RPL30, CLIC1, STIM1, TXN, SNRPA1, DSC2, PGAM2, TMEM160, DHX30, RPS14, GAPDH, PPIA, KRT9, KRT77, CAD, MCM3, RPL13A, CTSA, NEK9, NXF1, RPS3,
TCOF1, RANBP6, ALDOC, PCBP2, RPL36, MTHFD1, TIAL1, DNAJA2, RPL4, PPP2CA, LSM2, RPL3, ALDH2, CRKL, EPPK1, SUCLG2, DNAJA1, STBD1, RPS18, ATG7, PABPN1, XRCC1, MSN, HNRNPL, UBXN1,
VAPB, CFL1, SSBP1, ATG3, ATP5F1A, SLIRP, AMPD1, KRT6C, XRN2, RPL15, PPP2R1A, ATP5F1C, FLG2, ATP2A2, RPL10A, S100A11, CPNE2, DNAJC10, PGK1, CDC5L, ATP5F1B, ACTB, PLEC, SRSF3, HNRNPA1,
HNRNPC, RPS20, PRKCI, POF1B, MYL6, RPL21, DGAT2L7P, EZR, SRSF1, TUBA4A, DNAJB8, GSN, DDX1, KRT13, GSTP1, THEM6, GRWD1, FASN, TBC1D2B, ACSL3, RPL22, BCKDHA, RPL18, NIF3L1, KYAT3,
RCC2, OXCT1, RBM34, G3BP1, RO60, SLC25A5, PSMB2, AIFM1, TENM3, RAB39A, UBA52, DUT, SNRPC, BRIX1, HNRNPA2B1, MCM5, SGPL1, PLS3, KDELR2, AGL, LYAR, HNRNPH1, RPL8, IGKV1-5, YWHAB,
PRPF39, CPSF6, CALML5, EEF1B2, SAMHD1, PHB2, RPS5, TRIM21, EPDR1, GABARAPL2, PRKDC, HNRNPD, MDM2, SRP14, RUVBL2, CTPS1, KHSRP, SLC39A7, ALYREF, HNRNPUL1, HADHB, HSPA8, TUBB1, HSPB1, HNRNPDL,
GYG1, HSPA5, S100A8, GYS1, NUP210, YWHAZ, HNRNPU, ACTBL2, SEC24C, EWSR1, HNRNPK, PRPH, ECH1, HSPH1, PRPF19, RPS7, NSMAF, KRT6A, NUDT21, MGST1, RPL13, HSP90AA1, SEC22B, TUFM, SEC24B,
PHB1, WDR77, HNRNPAB, PIP, AHCY, S100A9, TNFAIP2, FLCN, RPL19, EFTUD2, CCT8, SNRPD3, KRT14, HSPA1L, RPS13, RAB33B, TIMM50, SRRT, SERPINB2, KRT17, PRDX6, PRDX1, SGSH, NME1, RPL23A,
RPL12, LMNA, CLTCL1, RCBTB1, PPP2R2B, HNRNPH3, NIPSNAP2, RPL6, MOV10, APOBEC3B, HSD17B10, SFPQ, RPS16, DHCR7, FAM91A1, RAB7A, ERRFI1, UBC, IGF2BP1, PAICS, HNRNPH2, DDB1, TRAP1

Link: http://www.ncbi.nlm.nih.gov/gene/140576
